Organism: Homo sapiens
Source: ChEA3, GTEx co-expression library
Content: the 300 genes whose expression follows the factor's most closely across GTEx samples

Co-expressed genes (300):
AHNAK, GAS2L3, ARHGEF10, FOXD3, ITGA6, FOXD3-AS1, ABCA8, PMP22, CHL1-AS1, ITGB8, STARD13, PLEKHA4, APOD, NGFR, BMP8B, SORCS1, LMO7DN, LGI4, GFRA3, EGFL8, EHBP1, CDH19, MEOX2, MIA, EBF2,
PLSCR4, RHBDF1, THSD7A, FIGN, INSC, ITGB4, ABCA10, SCN7A, ANGPTL7, PTPN12, PDGFRL, EPB41L2, GLI1, PRX, LMO7DN-IT1, SBSPON, MXRA8, SH3D19, UTRN, PTGFR, COL28A1, PRIMA1, ARHGAP42, VIM, KANK4,
ADCY3, SEMA3B, FER, CLDN19, ANKRD50, SH3PXD2A, SOX10, NCMAP, INF2, ARHGAP19, BIRC7, WNT6, FLNB, NR2F2, PRICKLE1, CASKIN2, SMCO3, VIT, PROS1, PAPLN, COL6A4P1, MPZ, NEK1, DHH, RBMS3,
KLF6, FGF7, USP53, SWAP70, PEAR1, ABCA9, CTNNA1, MICALL2, OR6B2, CHL1-AS2, SPHK1, SLFN11, LHFPL6, DRP2, SHC4, TGFBR2, ABCA6, HSPA12A, LCTL, TLDC2, C1S, PLEC, SLC66A3, DCLK3, SYT10,
LAMB1, IGFBP6, SAMHD1, SHH, KCTD12, AMOTL2, TUSC2, ST6GALNAC2, RDH10-AS1, DSE, IL17B, GPC3, CNTF, LAMA4, ARL13B, RBM43, LINC01028, PHLDA3, SEMA4C, GNRH1, PLSCR3, SPTBN5, LINC02529, CSNK1G3, GJC3,
SLC2A1, LMTK1, CAVIN1, PLXND1, PODN, KCTD9, FOXD2, SEMA5A, SERPING1, VWA1, CYP2U1, PARD3B, MFAP5, FMNL3, EML3, FIZ1, CD59, RBMS1, CYP1B1, TSPAN4, LTBP4, EVC, TMPRSS5, MAP4K5, SPARC,
VGLL3, WASHC4, DHX15, CTTNBP2NL, MLST8, C6orf136, PODNL1, ATXN3, SPATA2, IFI16, SFRP5, TMEM35B, OR6B3, NR2F2-AS1, HSPG2, CNN3, S100A6, FZD1, ZER1, EGR2, LINC02516, ARV1, UBE2M, IL34, SP3,
LCMT1, DLC1, ARHGAP31, FKBP9, PLEKHG2, PDCD6IP, DCUN1D3, LEPROT, PML, ARFIP1, TET1, LMNA, RHOJ, ADGRG6, DICER1, CYBRD1, GSK3A, KIF19, DENND6A, RHOA, EFNB1, RBMS2, TAX1BP3, C1R, PTAR1,
SMAD5, PLAG1, RABL6, ARHGAP29, DCN, BTRC, SNTB2, ABI3BP, SLIT2, RPS6KL1, SNRNP25, ROGDI, RDH10, TIMP2, EVI5L, GAB1, ZDHHC8, MATN3, ENTPD2, PHLDB1, PTPDC1, FRMD8, FSTL1, SRSF3, DYNLL2,
CHL1, MATN2, LIMA1, IL6ST, FIBIN, SEPTIN10, SHOX2, SMDT1, NF2, GXYLT1, DACT1, ADAM10, APBB2, SYNE3, ATPAF1, MAPRE3, SPTBN1, MKKS, PTGES2, MAML2, SPRY2, BCL7A, NEURL1, VPS13C, SOX13,
PRKD3, PLOD3, ZBTB37, ARNT, ATP11C, GULP1, OSMR, TBC1D2B, HDAC7, S100A10, MTAP, MYPOP, NABP2, IFITM3, MET, CHRDL1, NRBP2, DTWD1, LIN7B, DNAJC5, CENPV, ZNF311, GSN, PTPN9, LINC00924,
MIEN1, SLC12A4, SCAF8, EXOSC10, PDGFRB, EVI5, NRP1, EBLN2, PFDN6, MAP3K11, CHEK2, ARHGAP31-AS1, NKIRAS1, ITPRID2, CD99, LINC02567, KLF9, SMARCE1, SECISBP2L, ATF7, PINK1, TNS3, SLC25A48, NID2, RHOC

Transcription factor: AHR (aryl hydrocarbon receptor)
